MYCL (MYCL proto-oncogene, bHLH transcription factor)
Homo sapiens, ChEA3 tissue library, other lower GI

Content: genes co-expressed with the factor in samples of this tissue

Co-expressed genes (300):
RP1-152L7.5, KRT73, MYOT, NT5C1B, RP11-844P9.2, RP11-419C5.2, MAL2, DEFB131A, CALR4P, RP11-146B14.1, FLVCR2, RP11-702H23.2, RP11-77K12.5, CALM1, PRSS51, FUT4, REP15, TMEM238L, RP5-875O13.7, C3orf85, BMS1P3, RP4-777O23.3, PDXDC1, RPL7P60, GPR61,
AC007326.1, SEC16B, TLX1, GIMD1, AC068279.3, ZNF705EP, RP11-83J16.3, F11, RP11-6L6.2, RP11-755J8.1, RP11-295P9.13, CDRT15, PDZK1, MRPL35P2, AP1B1P1, RP11-64D22.5, RP11-50E11.2, AP002884.2, CD101, RP11-834C11.7, RP11-756A22.7, PPP1R2, CERS6, HCG27, KCNJ10,
LRRC8B, RP11-453E17.3, MALL, BRI3BP, IFNWP19, RP11-96C23.11, NBPF7P, C5orf67, MGAT2, NFATC3, BMS1P2, RIOX1, RPS9P1, IMPA1P1, RP11-495P10.10, ZBTB45P1, RP11-440I14.4, CTD-2313N18.7, MOXD2P, SMIM35, PHB1P8, AC010547.9, RP11-206L10.8, MKRN3, KRT89P,
LINC03124, RP11-303G3.6, AC144568.4, XKR7, NME2P1, PGBD4P3, RPS21P4, FAM91A3P, RP11-141C7.2, PFN1P9, ENPP7P2, METTL21EP, PTMAP3, DEFB109D, HNRNPA1P33, NBPF4, SMURF2P1, AGAP13P, CRHBP, KRT17P4, ENPP7P4, CD99P1, FBP2, UOX, KRTAP5-2,
GREP1, BMS1P1, SULT1A3, DGKK, PARGP1, MROH3P, RP3-465N24.5, OOSP1, AP003419.11, RPL12P14, FAM27B, PLGLB2, RP11-369J21.13, RPL23AP1, RPSAP41, XXBAC-BPG181B23.6, HNRNPA1P17, DEFB109B, BMS1P7, AKR1C8, MYH1, UBE2L4, ULK4P1, FAM25G, RFPL3S,
RP11-250H24.2, RP11-40F6.1, FAM91A1, CALHM6, AGAP9, SULT1A1, RNY4P13, OR5BK1P, CPT2, YTHDF3, RP11-141C7.5, CEACAM20, NBPF1, CTXN2, RP11-382B18.5, RP11-481L19.2, RP11-128B16.5, RP11-550I24.3, NBPF6, TRBV11-1, SLC25A24P1, HMGN2P47, ENPP7P7, RP11-262H14.11, AP005242.1,
OR56B4, CTD-2547E10.6, CYP4F23P, AC130709.1, LMAN1L, PKD1L3, AC010642.2, TRGV3, CH17-478G19.2, API5P2, HMGN2P28, SNX18P26, GCSHP3, RP11-84A14.6, UCHL3, PDZK1P1, ESRRAP2, FBXW10B, RP11-481L19.3, RP11-157L3.6, LGALS9B, RP11-586K12.13, ANTXRLP1, UBE2L2, RP11-345F18.1,
RP11-123K3.4, CDH9, TRGV4, NBPF5P, AC096579.13, NLRP3P1, MRPS6P2, SPTLC1P1, FAM187B2P, TRGV1, RP11-69H7.2, CPSF1P1, AC025263.3, HEATR4, RP11-505K9.4, PTMAP4, RP11-23J9.6, BP-2171C21.2, TRBV27, AF011889.5, RP11-403I13.4, AC073464.7, ENPP7P8, STRIP1, RP11-403I13.9,
CPLX3, ZBTB32, FOXD3, TMEM247, RP11-23J9.3, PCBP2, ATXN3L, RP11-1223D19.2, RP5-1059H15.1, RBMY2EP, PFN1P3, RP11-611O2.3, RBMY2TP, GPR79P, GS1-600G8.4, ST3GAL1P1, RP11-885B4.2, CCDC196, FMO2, HNRNPA1P7, PPP1R2P1, RP11-15B24.3, LRRC77P, AC007228.8, CCDC179,
VENTXP6, RP11-723O4.3, NIPA2P1, PARP4P3, SMIM2, ABCB1, RP11-226L15.1, ANTXRL, ENPP7P3, PRIM2, MYADML2, HSFY2, CTC-250P20.2, RP11-690I21.3, ZNF839P1, OR5BT1P, MT1CP, AC213203.1, XX-FW81066F1.2, RP11-474N8.9, MGAM2, RP11-848G14.2, RP11-741G21.1, AC027682.1, NKX2-2,
RP13-726E6.2, FADS2B, SLC6A21P, FAM25A, GLUD1P2, OR8B1P, RP11-12A20.11, BTG1P1, OR8T1P, TAS2R12P, NPM1P43, SUGT1P1, OR5BA1P, LILRP2, ZNF831, TSLP, RP11-478C6.2, AC090958.5, LMO7, RP11-100G15.12, RP11-343C2.9, HTR3E, RP11-17M15.2, RP5-937E21.8, TRGV5,
BMS1P21, RP11-508N22.9, HCG22, RP5-875O13.6, AC007283.4, DFFBP1, COCH, RP11-536C10.20, SMIM31, RP11-574E24.3, VXN, FAM74A3, CYP4F25P, TMEM229A, SCAMP1, RP11-58C22.1, RP1-172N19.1, OVOS2P, GOLGA8M, ANKRD18CP, RP11-23J9.7, CTC-295J13.3, GLUD1P6, RP11-402G3.5, IL36RN
